# HDAC2_K562_hg19_3

Organism: Homo sapiens
Source: Harmonizome dataset ENCODE Transcription Factor Binding Site Profiles
Set type: transcription factor binding site profile
Association: gene-transcription factor binding site profile associations by binding of transcription factor near transcription start site of gene in cell line
Measurement: transcription factor DNA-binding by ChIP-seq

Genes (1956):
GDF15, TAMM41, FRG1, PIGZ, SRSF6, SAMD4B, MOGS, TAF6L, OPHN1, BST2, DCLRE1B, MIR3648-1, PHPT1, CC2D1B, NOC4L, MATCAP1, FMNL3, CEND1, CHMP4B, LSM4, RIPOR3, CREB3L2, ALKBH7, ACTN1, HP1BP3,
REV3L, FBXL15, SNX21, CREG1, RNF7, GDPD5, RECQL5, ACBD6, SAMD10, TLE6, SH2B1, SMCO4, SLC25A42, CLEC11A, REPIN1, PUS7, SCCPDH, MRPL15, TRIM6-TRIM34, EIF4EBP1, HSCB, TMEM181, VAPA, MAPK3, C2CD2L,
KISS1R, ZNRD2, MCM7, HILPDA, H2BC26, BATF2, EZH1, SIRT4, DMAP1, KRABD3, LOC440600, SLC25A38, BACC1, THAP7, CDT1, DBF4, PHLDA2, SLC25A33, UNC13B, MFSD12, ESCO2, TCF3, TK1, CAPN1, NCBP2,
ABHD14B, LAMC3, ELAVL3, MIR17, ARID2, RGS2, USP35, NECAB2, RAB39A, ECM1, EBAG9, HEXIM1, DCAF10, FLJ13224, PSRC1, CASS4, STX16-NPEPL1, MIR301B, PEAR1, THSD1P1, ZNF324B, ASPHD1, RBM15, NOTCH2NLA, GFER,
GPATCH4, NFKBIL1, MIR1205, FLJ36000, WDR54, ZNF184, KIF26B, ATP1A1-AS1, PPP1R15A, RAC2, SMG7-AS1, NBPF15, ELOF1, TIGAR, ITPR3, WDR47, CDC45, SEC24B-AS1, JPX, BCL2L11, TMEM97, CSKMT, BCL2L13, POLG, CDC40,
MTG1, GAN, CTSH, P2RX6P, LZTR1, PUDP, SEZ6L2, WHAMM, ABT1, MEGF8, AGRN, FBXL19-AS1, SYNGAP1, PUS7L, SYPL1, HECTD2, DAPK1, CCDC86, ISOC2, VKORC1, SOS1, VEGFA, SFN, PPP2R1A, ADAT3,
AHCYL2, FCHO1, LMO4, SPATA24, FCRLA, IFT25, FRYL, SMIM29, HTRA2, RPL39, KMT2A, MIR3687-1, KRT79, MSANTD2, ELMOD3, TLE2, SNORA16A, SUSD3, KIF2C, BLVRB, KHDRBS1, MIR4784, PHF21A, ZC3HAV1, POLR2I,
SSBP4, WRNIP1, C6orf52, RABGGTB, ZBTB35, STAR, RTN4, BMP1, TOP3B, PITHD1, SLC25A4, SQLE, KREMEN2, GDPD1, SORBS1, B3GNT1, MED20, FNDC8, HDAC6, INTS10, SMARCD2, ZNF425, SLC35B2, ZNHIT1, UIMC1,
GALK2, MAGOH, RUBCN, FECH, MRPS15, SFT2D3, CNKSR1, CCDC107, TARS1, PRPSAP1, ICAM5, CLOCK, TRIM41, USPL1, RRP9, MRPL18, TMEM82, RETSAT, HBQ1, UQCC1, YPEL2, MRPS23, SLC45A4, TNPO3, DNAJC2,
UBE2B, RGL1, NTAQ1, PLXNB3, TIPARP-AS1, ADRM1, MIR2861, PRDX5, MIR4781, RHBDD3, BCAP29, LOC100289561, CELA2A, IFI30, ITPR1, TRPM7, NR2C2AP, APC2, LINC01547, TLL2, BPHL, KIAA1586, TKT, ISG20L2, VPS9D1,
CCDC8, CAMTA2, NCAPG2, SPN, RNF20, SLC25A23, MIR4289, EWSR1, RNF32-DT, MCRIP1, P2RX6, KMT5B, MAP1LC3B2, PWWP2A, USP20, MEF2D, KRT8, RASSF4, RRS1, TMEM14C, MANBA, EXOC2, MIR3960, ULK4, LHFPL4,
C19orf73, CKS1B, NT5C2, VPS37D, CCDC159, GPAT4, GOLGA2, TOR3A, METAP1D, HES4, ZNF786, AP2A2, TMEM191A, ZNF384, DDX59, ZNF227, PGP, CSPP1, GABARAPL2, XKR7, MFN2, PGS1, LOC642236, UCP3, NEDD4,
SP5, PTPN23, ATAD3A, SETD6, ZNF398, PCNT, UBFD1, TRNP1, LINC02897, MED15, BYSL, CUL9, DNAAF3, JMJD6, ANG, MAMSTR, FABP5P3, TMEM191C, SLC1A4, OXSR1, AUNIP, WNK4, SLC35D4, EMC6, IVNS1ABP,
KLHL36, FLVCR1, ADPRS, PI4KA, MIR92B, B3GALT4, HSD11B1L, GRM4, PLCG1, INTS6L, TRIB1, NACC1, FNDC11, GPR108, MIR4674, R3HDM4, ABCA2, SSBP1, EXOG, RTN4R, MTFR1, METTL23, EZR, TAF5L, HIRA,
NCDN, LOC644961, RING1, SNORA71E, S100PBP, HCG25, LINC00467, TMSB10, HSP90AB1, RILP, AP4M1, EPOP, MLLT6, TAX1BP3, CCDC78, THAP9, PLEKHG4, IER5, ZNF696, RNF187, H2AC25, DNAAF2, MIR4479, OPRL1, ZNF629,
SYNJ2, MBOAT7, MIR145, ZBTB47, TNS2, NUDT5, SEC22C, NYAP1, PPFIA3, TRIM6, ISG20, MAN1A1, QSER1, GDPGP1, MIR1236, GIPR, SLC4A2, TSEN54, ITPKC, COASY, VPS50, FLYWCH1, ANO6, ABCB8, SLC27A4,
AIG1, EIF2D, SMAD6, ACHE, METTL27, HDIP1, IFNAR1, CASP9, GRN, PFKFB4, NEUROD4, BPTF, IRAK4, ATG13, G6PC3, SNAP29, SGMS1, TNFRSF1B, SRSF4, KLF3, CRCP, DDAH2, ASH2L, BARHL1, PEX10,
ADK, UTP3, EIF2B1, PRRT3, UTP11, SERPINB1, LMBR1, HSD17B1, VCL, FBXO22, HMOX2, AFMID, PPP1R3E, URB1, CUL7, ZNF746, UNC13D, AP3M1, ANKIB1, HMMR, HBP1, PGAM1, SLC25A36, MIR648, DNAJC14,
SUPT3H, BOD1, SAP130, KLF1, RIOK1, TMEM198B, PSMD5, TRMT2A, PDXDC1, PHOSPHO2, TMEM64, MYO1C, TFR2, MPG, UNC13A, MRPL39, ACAA1, GYS1, SLX9, HNRNPD, SLC25A45, TRIM28, CAPS2, SRRM1, CSNK1G1,
OSGIN1, ZNF282, SYNRG, LOC728613, DDX10, ZNRF2, CCT6A, TOP1MT, ARPC5, JADE2, LOC100505795, RPS11, CLUL1, SNHG7, SLC39A3, GPSM2, TMEM52, ZNF280A, ZBTB7B, MIR1915, RRP1B, LOC648691, CCRL2, SYT8, SPATA33,
TBX1, MTHFD2L, AK2, SLC16A1, SNORD45C, TDRKH, SPDYC, TCP11L2, SLC8A2, ABHD14A, SYT5, PCIF1, CLDN6, ARL11, TRUB2, VAT1, ABHD11, SCARNA2, WDR81, GCDH, FRG1BP, TXLNA, ACTN3, YDJC, TMEM203,
CFD, CYTH1, LRWD1, DOK1, RNU11, CGB2, PARP3, PPA1, ZCWPW1, PIERCE1, PINK1, ZNF767P, GP1BB, ZDHHC8, CTDSPL2, NEURL2, UBL5, KIF17, HSPG2, CD55, PLAU, SAT1, MRPS14, PSMB1, TBCD,
STEAP3, TBCB, ZNF428, FAM185A, LIN28B, ZNF775, TIGD1, CSRNP1, MTF2, PPM1D, FTSJ1, CCDC88A, MICOS13, TPI1P2, ZNF57, OCEL1, EPC2, CLCN6, AAK1, BBS1, TM9SF3, FAF1, RPP40, DNAJC11, RNF10,
HMGN4, SPINK4, SYNCRIP, FLNC, ZNF263, SNORA44, SYNGR2, DEGS1, PRDM4, ZNF778, IGF2BP1, ESS2, SFT2D2, ZKSCAN3, SMIM13, FBXO6, SLC66A1, TMEM242, TSC22D4, HFE, UROD, ANXA5, APOM, LOC100506746, TXNDC12,
LRRC37A3, ANKRD39, NAPEPLD, TNIK, ZNF280B, ACVR1, MIR17HG, PTPRVP, AP4B1, MXD3, ROM1, MCM3AP-AS1, MCMBP, HARS2, RCCD1, DGCR8, MTF1, MAPK1, RPL23A, ZFP1, NUDT15, MEX3B, YBEY, PTP4A2, TMCO1,
PRKCI, PLEKHA8P1, CFAP97, SAT2, FIBCD1, MIR3678, MIR3191, BHLHE40, ARID3A, AGO1, NAA80, MIR200C, EPOR, CDK6, WDR73, PGAM5, RTL10, AUP1, EPB42, ATG16L2, ERF, EPC1, ZKSCAN2, CDC42EP1, TTLL11,
EEPD1, INTS14, KCNH4, PTMS, MIR4659A, SSB, CACTIN, ZFPL1, SNHG12, CDCA8, SPNS1, UBTD2, KEL, CLCC1, LOC100132356, CS, KDM7A, STUB1, CHPT1, DLST, FZR1, C17orf75, NSUN4, RPL19, CDH24,
TTC9C, TUBA1B, LSS, FMNL1, NDUFS7, HNRNPR, ZNF718, VAMP5, EMC9, MZT2A, NOTCH1, C2CD5, CILP, BCS1L, WDR13, COQ8B, MIR4733, ANKRD17, TMEM219, WASH2P, FBXL18, ANKRD13B, TRIM23, TRMT112, ENO1-AS1,
PTDSS2, STX12, HPCA, NEFH, ANO8, SAMD13, ARMC10, SLC33A1, DHDDS, ANKRD24, SKIL, ZNF165, TMCO6, MTHFSD, RAB8A, ZSCAN12, KRT3, UBE2L3, IGF2BP3, MAF1, RAB42, MARK3, PAK1IP1, DYNLT4, RNF111,
TANGO2, FBXO21, KCNK5, IREB2, SIAH2, KDM1A, PIM1, SLC25A39, FBXL13, LRRC59, NUDCD2, RBSN, SNORD45A, SWI5, B4GALT3, RABEPK, NFKBID, PPARGC1B, TMPPE, HSF2BP, SLC25A16, ESPN, TMEM134, TRIM52, ADAMTS3,
ZNF12, CDK9, NEAT1, RBM48, GPATCH1, RBM43, MAN2C1, DCUN1D2, CSAD, MIR7-3, CAST, P4HA1, PGD, NRARP, NEK8, MIDN, PMVK, LRRC42, METRN, DYNLT1, MYPOP, TRIM24, VDAC1, AGO2, SERPINH1,
SMIM14, WTAP, PALD1, RCAN3AS, EEF2K, MST1P2, SPOCD1, PPIF, TESMIN, C10orf71, DERL1, RGS19, ABCB6, RNF166, CARHSP1, RPL39L, MIR4666A, PARP1, PSEN2, EPB41, PIK3R3, SCRT1, IGSF3, MYL6, AHCTF1,
SEPTIN5, EPHB4, RMRP, PI4K2A, PLEKHA4, DACT3, URB2, THEM6, HMGA1, H2AC12, TATDN3, SPHK1, KRT19, TSEN34, TMEM200B, SLC25A13, TRIT1, S100Z, ANXA7, MIR4734, TMEM63A, VPS35, MOV10, TM7SF2, NEK2,
KXD1, SNX8, RAB18, CDK5RAP1, CCDC6, C9orf78, SLC33A2, SNX16, SPMIP8, COA6, ECSIT, FAM53C, YIPF3, SPG21, MRPL40, AGBL3, IFT56, YARS1, ABCC5, HM13, MIR22HG, STK40, CCDC77, MAP3K3, ZNF367,
VASN, CEMP1, ACOT7, PAQR8, H2AX, PC, RAD54L2, RHEBL1, CENPU, RPAP3, CIB1, PRKAB2, LOC100288181, TYMSOS, DDX39A, ELL, RAD51L3-RFFL, POFUT4, STMN3, ZNF74, NADK, HYAL3, DYNC2I1, TNFSF12-TNFSF13, KCTD21,
MIR1306, GRB2, IER3, PRAME, ODR4, ZNF554, TTC3, ATP6V1G2, HDDC3, ZC3H18, ZNF142, GTF2H3, FARP2, AAMDC, FUT7, LRP8, ART5, H4C2, PLK3, CCSER2, NR2C1, ULK3, GULP1, CTCFL, CAGE1,
HSP90AA1, HIP1, PGRMC2, MIR182, SAMTOR, AGFG2, LSR, CLIC3, FAHD2A, ESF1, RTL9, MIR663A, FZD1, C19orf33, TBP, RINL, TRAPPC8, SLC49A3, AFF1, RPS24, MYL12A, MEIG1, CMPK1, CPLX2, SLC67A1-AS,
HNRNPUL1, CDC123, DPH5, TLCD1, ECD, RAB34, PHOSPHO2-KLHL23, USP8, SARS1, MIR3143, PDRG1, TBL2, HNRNPUL2-BSCL2, EZH2, MBLAC1, TMEM72-AS1, ASB6, POFUT3, SLC35A4, CERCAM, IBA57, ACVR2A, CRELD1, KIAA1191, RBM6,
HPD, SCN9A, MTDH, MAPK8IP2, DNAJB5, ACP2, FAM24A, CATSPERZ, EIF2B3, CEP89, PSPH, AIFM3, C5orf15, WASF1, NME2, EIF5A, ICE1, SNAR-C4, PAXX, PIN1, IMPDH1, SLC22A4, ALG3, AHNAK, GNG5,
RNF207, PUS1, AKR7A2, SECISBP2L, SNORA17A, CFAP210, TUFM, GTPBP2, ZNF621, GPN2, RASIP1, NBPF1, SERPINB9, RBM4B, SERTAD1, SNORD35B, TBXA2R, CCDC97, VPS28, COPS2, P2RX3, HNRNPUL2, FKBP5, ALDOC, HIGD2A,
RNF217, ASIC4, H4C4, MIR4690, LOC100499484, GRHPR, CCDC106, CASKIN2, ACAP3, RABEP2, IPO13, STX10, APBB3, HSPB1, ZHX1, ZGPAT, CR1L, ESYT1, RPRML, VDAC2, TRAF2, TTI2, MRPS2, DPH6, IARS2,
APRT, ZMIZ1, FBXW8, KPNA5, KDM5A, APOC4, MIR3193, OGG1, MATN2, GRK6, ALKBH4, ZNF467, ANKRD30BL, CDC14A, TDRD7, RNF145, LOC440028, CNRIP1, H6PD, MYO18A, DGAT1, MYBPHL, ZNF595, LEO1, ATP8B3,
SAMD8, GTF2H5, F2RL3, MIR143, FAM3C, SMCO1, CASC3, C3orf18, PLEKHH3, IL40, SLC25A51, HTR5A, SLC17A7, MANEAL, DDIT3, CUX1, RNPEP, ACADM, NLE1, SND1, LAMTOR5, PHAX, KCTD15, C21orf58, ENO1,
DHODH, REX1BD, CLTCL1, CIZ1, FAM120B, ARHGAP45, FBL, SLC29A3, CCDC12, DNM1, DISP2, MAST1, AQP8, TPRN, AP3D1, TRAPPC13, NOL3, RABGAP1L, COQ4, NPHP4, CHEK2, ZNF837, CTU2, DHX33, WDR26,
TUBB4B, PCMT1, PEX1, CTCF, SOHLH2, LOC728743, VPS18, COL9A2, MIR3912, UBE2H, CERS5, SCAMP4, SDHB, RABGAP1, RTEL1-TNFRSF6B, RCAN3, TGFB1, PRDX1, ESYT2, FASTK, POU3F2, KMT2E, NDUFB2, TMEM179B, TM2D3,
MISO1, CRLF3, LOC100630923, NUDT8, CD99P1, PLEC, STX16, TXNRD2, COL7A1, RAB37, CARS1, TUBB6, CFAP69, DNAJB2, ZNF451, SPAST, LRRC71, FAM149B1, ZC3H6, RAD54L, CTSA, LINC00339, DONSON, ZBTB7A, SART1,
DGCR6, SLC25A40, LOC284865, AANAT, SIRT6, TMEM259, SYS1, PFN4, MTFR1L, PHF19, ZKSCAN5, CORO7, B3GALNT2, CDK5, ZNF250, PPIA, RSAD1, MSTO1, SEC24B, NF1, LOC652276, CREB3L1, IDI1, CA14, LOC150776,
THUMPD1, MBTPS1, UBR3, FAM78A, MIR3190, HSPA9, SNAR-G2, HMGCL, TFEB, HMBS, BCR, KIAA0319L, MIR3649, TMEM205, RAB43, SLC50A1, KCNAB2, C1GALT1C1, LOC100190940, MIR3667HG, VIM, GPR3, PEX6, VTRNA1-1, EOLA1,
MUCL3, UAP1, NAA16, LCORL, YIF1B, UBE2N, RPL31, GSR, TTF2, TMEM267, SINHCAF, TRMT1, PUSL1, RAP2B, NDOR1, DGKE, NMRAL1, POU2F1, ANKRD12, RSRP1, BCOR, OSER1, DGCR2, BTF3L4, PSMD3,
KNOP1, RREB1, MIR4258, ZNF77, COX16, SRRM3, SNAI3, EDEM1, FRMD8, SVOP, FBXO11, SNORD48, TSPAN32, DDX39B, F11R, ZNF3, TTC9B, CIB2, RTEL1, RRP15, H2BC12, MPHOSPH10, SOCS1, NDUFAB1, CFAP119,
SLC1A5, CHPF2, CPPED1, BICD1, IER2, RSPH14, RAB36, TNFSF12, EIF3B, SELENOT, PKN1, TLR5, RGL2, TMEM50B, POLR2J4, PPIL2, PLXNA2, DAGLB, LYL1, SIPA1, FXYD5, KLF16, MIR130B, BID, L1CAM,
CHST14, NABP2, KLHDC9, RPS19, FASTKD1, TAL1, LMNB1, POLR3B, NRDC, HARBI1, CCDC180, PSD, LOC339807, APOLD1, NOM1, EIF2B4, GALE, LOC100507346, TEAD2, CROCCP2, ARF4, RTBDN, SYT11, SLC39A6, NUP214,
OGDH, RMND1, DBP, BICDL3P, ZNF764, NKTR, PABPC4, ITFG2, CDK17, YPEL1, CBS, FSD1, EDC3, DOT1L, UFD1, HAX1, SNAR-G1, SLC71A2, TMUB1, KLK9, LINC00273, LINC01011, MAT2A, SUMO3, HARS1,
MRPL38, SCAP, U2AF2, POP7, ACSF3, ADAMTSL5, TRAPPC10, PLCB3, ARRB1, EPHA10, CITED4, MIR3178, MKRN2, RAB14, MOB1B, GOLIM4, SLC44A1, ZC3H4, COPS5, NAPSA, ITGA2B, MARCHF4, CELSR3, ATP2A3, SPIRE2,
TIGD3, MCEE, INO80C, CCDC25, ZNF79, MICALL2, ZNF277, SOCS2, COMT, CDCA5, JADE1, GOLGA3, UBE2O, SPMIP6, THAP7-AS1, NOP16, NR1H3, SLC38A8, ADRA2B, ARID3B, AURKAIP1, POLR1C, SNORD54, CCSAP, MRPL52,
PCGF3, CFAP298, RAPGEF6, GET1, TMEM87B, RAB11FIP3, LOC100630918, QKI, GLI4, UQCC6, KLF15, RAD51D, DAZAP1, SHC1, SYNJ1, SPEN, COPRS, KIRREL2, PAQR4, GALNT11, DNAJC16, FNBP1, SHISA4, SLC6A9, SPRY2,
ITM2A, SAP30BP, PPM1F, IZUMO4, GMFG, PNPLA8, SACK1A, CAT, SBK3, CMKLR1, PHYH, CNN2, GTPBP3, RNFT2, SMIM20, USP6NL, TRAPPC9, ATXN2, EIF1AD, HAGHL, ARL4A, ACTG1, KIF5A, MKRN1, SHROOM1,
AMZ2P1, SPEN-AS1, CDC42EP2, DDX51, ACTN4, SPATA2, PEX13, TAC4, LY6S-AS1, IRGQ, STT3A, AIF1L, SLBP, SSR4P1, LOC643201, CORO7-PAM16, TTC27, SSBP2, ABHD14A-ACY1, C6orf89, MIR3189, SIRT5, TNNI3, ID3, TARS2,
STMP1, P2RX1, DEK, HCG11, FCHSD2, C22orf39, MEPCE, RSF1, CUTA, CBLL1, TMEM237, PPP1R9B, NUDCD1, DFFA, KCNB1, RPIA, FAM133B, ZDHHC14, CALR, PPP6R1, CBX4, SDF2L1, NDUFAF5, NOTUM, YWHAG,
INSIG1, DMTN, GATD3, UBE2D2, TIMM17A, SOX18, CD151, PARD6B, STAT5B, AKAP1, C1orf216, TUBBP5, CYSTM1, YTHDF2, URB1-DT, BMS1P4, IPMK, NFIA, INSM2, WDR24, MIR1915HG, RANBP1, SYS1-DBNDD2, SLC19A1, MEMO1,
PRKAR2B, NOP53, QPRT, FKBP8, KIFC2, DPH2, DIRAS1, RTKN, UBN2, PRXL2B, AGTRAP, HLA-E, ZNF813, CHRNA5, CENPT, DYNC1I2, ADD2, FOXH1, NACAD, SNX17, TBL1X, RPS27L, MOB3A, TGOLN2, SNHG4,
TNFAIP3, ICAM1, TMEM120A, GFI1B, SAR1A, IPO9, POLR1G, NEU1, PKP4, TYMS, PPM1B, ATP5F1E, GGPS1, TEAD1, YIF1A, CCT8, HOXB9, MRFAP1, LCN2, CZIB, TPGS1, GBA1, ZNF41, ZNF417, APOC4-APOC2,
SECTM1, ECE2, NR1H2, TASP1, CCDC116, ZNF341, NME6, PRDX2, GNB2, SPMIP3, ARF1, CDIPT, BEND3, RFFL, SGO1, RPS6KC1, NBN, VAMP2, PAGR1, ERCC2, RND2, COMMD4, COX7A2L, PLAAT3, DDX55,
FYTTD1, C19orf48P, ANGPT1, CSTF3, SNHG11, MTHFS, CCDC148, MFSD2B, ORC6, PPP2R5A, HACD1, DGKQ, ZHX1-C8orf76, CACTIN-AS1, FOXO3, PCOLCE, TPR, GLUL, RIOK3, SLC4A1, DLL4, TRAF4, COX8A, TMEM222, IQGAP2,
CALB1, SELENOS, ANXA11, SLC39A14, MIR4767, RHBDL1, RNF157, PKM, C11orf21, ASL, HSPA1L, MIR4729, INTS5, NUB1, MIR4659B, CD59, SETD1A, EXOSC6, CRKL, CACNB1, MIR18A, FLJ30679, RPS6KA4, SNORA61, CGB1,
IBTK, PPP1R14A, ADNP, RNF32, H4C8, DNAAF10, CLVS1, ISYNA1, UTP25, EEF1A1, NOL7, FUT2BP, PLD6, CRYBB1, DYNC2I2, ADARB1, NUDT1, EIF2S3, EPCIP-AS1, ARHGDIA, UBASH3A, GADD45G, WDR3, BICRA, SNORD99,
GPR157, MIR4257, MAPK13, FLVCR1-DT, DAGLA, LOC153684, ASF1A, NAPA, MEIS1, CSK, DNAJC5, PCED1B, DDIT4, ACOT9, DCTPP1, MS4A6A, FAM222B, PHF1, HIBADH, CDC42BPG, DDI2, HES3, CABP1, ARVCF, SAPCD2,
GOLGA7, TRAF3IP2-AS1, STOML1, SLC45A3, AIRIM, MIR4638, RNF40, SLC5A11, CD63, CMBL, SLC12A9, LSM14B, MAP3K8, PSMG3, RAVER1, ZFPM1, SDE2, SNORA57, PPARD, LOC391322, BBLN, ENY2, TIMM10, SNHG32, ZNF598,
THAP3, TIPARP, RBM45, FAM135A, HEMK1, RUVBL2, NQO1, CNPY4, HNRNPF, SSH1, EEF1A2, AP1M1, WDR20, QRFP, QTRT1, KLHL22, SPRING1, MCM3AP, YPEL4, SERAC1, SERPINF1, MIR3188, TICAM1, KRT18, DVL1,
RCN3, UCA1, DPY19L1, PIEZO1, ARCN1, POLR3H, REXO1, IQCK, ROPN1L, RIN1, SCAF1, AIM2, ZFTRAF1, XYLB, TGM2, MRPL12, CD58, DPF1, FAM111A, PIGX, IFT46, TTC12, TNFRSF12A, PUS10, CHCHD4,
ARL2BP, ABCB10, PLAUR, ZMAT3, DNAJC4, ZDHHC24, SETD5, MIR4519, PTPN4, TNFRSF21, RAD50, SLC9D1, PPM1J, RHEX, ZSCAN31, NOL6, TMC8, BMS1, BRAF, ZNF593, SEC13, HECTD3, MAP2K1, PDZK1, BCRP2,
DRAM1, ZNHIT3, KMT2C, PIGP, TRIM59, SHARPIN, CASKIN1, GPR158, LYZL6, PDIK1L, ERBB3, ERBIN, AHCY, DHX37, UBXN10, WDR74, CIMAP1B, PPOX, RABGEF1, CACNB3, PBX2, GDAP2, HDAC5, LOC727710, PPP6R3,
ZNF555, TRNAU1AP, SH2B3, RPRD1A, IMPA2, ICMT, ST3GAL2, SMG7, PAFAH1B2, EARS2, NR2F2, MRM2, MOCOS, TFIP11, BTBD19, GNAZ, ZNF815P, NFE2L2, EML3, SSRP1, MIB2, NPPB, CEP19, SRRM2, PSMD9,
PLOD3, RNASE4, KIFC3, KLHL21, TOR4A, ADGRG5, TMEM59, LEMD2, ORAI3, SNORD42B, ZNF576, DDX1, ELOVL1, TCEANC2, PAXBP1-AS1, FAAP24, CDK7, STOML2, OR52A1, ARFRP1, NR6A1, JUND, RASL11A, USP3, CDC34,
PRKAG1, TAF6, DGCR6L, TP53BP1, BAK1, TMEM43, ACTR6, SLC71A1, MTHFR, CCL24, CAP1, USP2, NRBF2, FKBPL, TEAD3, NME4, PDE4A, RHOQ, SEPT5-GP1BB, KRIT1, GSE1, STK17B, PPP1CB, MATR3, MIR7-3HG,
BANF1, NPAS4, DDHD2, SF3A3, ALDH1B1, MARCKSL1, CRYZL1, EIF4E2, MSTO2P, DCPH1, PBXIP1, CD2AP, CAHM, CSNK1G2, TBX6, GINM1, CFAP299, UBE2I, PACS1, RRP1, PAXBP1, CCDC85B, TPTEP1, ARID4B, CCNL1,
NPM1, DOCK4, FOXO4, DNMT3B, TAF13, GLB1, CHAMP1, PATL1, LOC100133091, ZNF740, TMEM161B, RAPGEF3, TMEM243, RFX1, PRMT2IP, GORAB, RCC2, NUTF2, GNB1, MUC1, KHK, ZNF276, C1orf35, MIR3618, MDC1,
EHBP1L1, FERMT3, TCP1, PPP1R13L, ZSCAN25, DHPS, GNB1L, PCBP1-AS1, SLC25A1, ABCA7, ELP2, ITSN1, RRAS, PNO1, DLX1, MAPRE1, PNMT, THG1L, POLM, LOC100507564, HDAC7, CHMP1A, RPS20, EGR2, POLD4,
CCNI, ATXN2L, MYD88, BSDC1, C11orf65, CYP3A5
